glycerone-phosphate O-acyltransferase activity
Caenorhabditis elegans, Gene Ontology annotations

Catalysis of the reaction: acyl-CoA + glycerone phosphate = 1-acylglycerone 3-phosphate + CoA.

Identifier: GO:0016287
Parent terms: is a O-acetyltransferase activity
Aspect: molecular function
Evidence codes: IBA biological aspect of ancestor

Genes annotated directly (1):
- acl-7 (Phospholipid/glycerol acyltransferase domain-containing protein): enables, IBA
